organelle organization
Mus musculus, miEAA, miRPathDB GO Biological process mature

microRNAs (5):
mmu-miR-1a-3p, mmu-miR-1932, mmu-miR-206-3p, mmu-miR-450a-5p, mmu-miR-378b
